Organism: Danio rerio
Source: Gene Ontology annotations
Aspect: biological process
Evidence codes: IBA biological aspect of ancestor; IEA electronic annotation; IGI genetic interaction; IMP mutant phenotype; IPI physical interaction; ISS sequence or structural similarity; TAS traceable author statement

Genes annotated directly (43):
- prdm14 (PR domain containing 14): acts upstream of or within, IGI with isl2a, ZFIN:ZDB-GENO-130122-3 PMID:23136389; IMP PMID:23136389
- elp3 (elongator acetyltransferase complex subunit 3): acts upstream of or within, IMP PMID:18996918; IMP PMID:29415125
- dpysl2b (dihydropyrimidinase like 2b): acts upstream of or within, IGI with ZFIN:ZDB-MRPHLNO-110107-1, ZFIN:ZDB-MRPHLNO-121029-1 PMID:30034463; IMP PMID:30034463
- isl2a (ISL LIM homeobox 2a): acts upstream of or within, IGI with isl2a, ZFIN:ZDB-GENO-130122-3 PMID:23136389; IMP PMID:23136389 | involved in, IBA
- chodl (chondrolectin): acts upstream of or within, IMP PMID:22457492 | involved in, IMP PMID:31665626
- snx27a (sorting nexin 27a): acts upstream of or within, IMP PMID:34462354
- dagla (diacylglycerol lipase, alpha): acts upstream of or within, IMP PMID:27623930
- als2a (alsin Rho guanine nucleotide exchange factor ALS2 a): acts upstream of or within, ISS
- celsr3 (cadherin, EGF LAG seven-pass G-type receptor 3): acts upstream of or within, IMP PMID:38429302 | involved in, IBA
- smn1 (survival of motor neuron 1, telomeric): acts upstream of or within, IMP PMID:17065443; IMP PMID:18440926; IMP PMID:22922411; IMP PMID:24067532; 7 more | involved in, IBA
- col6a2 (collagen, type VI, alpha 2): acts upstream of or within, IMP PMID:26362255
- uba1 (ubiquitin-like modifier activating enzyme 1): acts upstream of or within, IMP PMID:24590288
- col6a4a (collagen, type VI, alpha 4a): acts upstream of or within, IMP PMID:26362255
- pnpla6 (patatin-like phospholipase domain containing 6): acts upstream of or within, IMP PMID:22996643
- rapgef1a (Rap guanine nucleotide exchange factor (GEF) 1a): acts upstream of or within, IMP PMID:33834495
- elavl4 (ELAV like RNA binding protein 4): acts upstream of or within, IGI with smn1 PMID:29061699; IMP PMID:29061699
- dpysl3 (dihydropyrimidinase like 3): acts upstream of or within, IGI with ZFIN:ZDB-MRPHLNO-110107-1, ZFIN:ZDB-MRPHLNO-121029-1 PMID:30034463
- optn (optineurin): acts upstream of or within, IMP PMID:23178947
- srrm4 (serine/arginine repetitive matrix 4): acts upstream of or within, IMP PMID:19737518
- tardbpa (TAR DNA binding protein a): acts upstream of or within, IGI with ZFIN:ZDB-GENO-130617-5, ZFIN:ZDB-MRPHLNO-100506-2 PMID:23427147
- rgs4 (regulator of G protein signaling 4): acts upstream of or within, IMP PMID:23052218
- dusp26 (dual specificity phosphatase 26): acts upstream of or within, IMP PMID:28701747
- zfyve27 (zinc finger, FYVE domain containing 27): acts upstream of or within, IGI with spast PMID:22573551; IMP PMID:22573551
- gba2 (glucosylceramidase beta 2): acts upstream of or within, IMP PMID:23332916
- rbm7 (RNA binding motif protein 7): acts upstream of or within, IMP PMID:27193168
- kif22 (kinesin family member 22): acts upstream of or within, IMP PMID:22566537
- notch1a (notch receptor 1a): involved in, IEA
- shtn1 (shootin 1): involved in, ISS
- spast (spastin): acts upstream of or within, IGI with zfyve27 PMID:22573551; IMP PMID:22573551; IMP PMID:26744324 | involved in, IEA
- washc5 (WASH complex subunit 5): acts upstream of or within, IMP PMID:17160902
- vwa1 (von Willebrand factor A domain containing 1): acts upstream of or within, IMP PMID:33559681
- nexmifa (neurite extension and migration factor a): acts upstream of or within, IMP PMID:35431796
- trip4 (thyroid hormone receptor interactor 4): acts upstream of or within, IMP PMID:26924529
- alcama (activated leukocyte cell adhesion molecule a): acts upstream of or within, IMP PMID:19107846
- sema6ca (sema domain, transmembrane domain (TM), and cytoplasmic domain, (semaphorin) 6Ca): acts upstream of or within, IMP PMID:35465091
- zdhhc17 (zDHHC palmitoyltransferase 17): acts upstream of or within, IMP PMID:26232532 | involved in, ISS; IBA
- si:dkey-22o22.2 (si:dkey-22o22.2): involved in, IEA
- olfm1a (olfactomedin 1a): acts upstream of or within, IMP PMID:18667622 | acts upstream of or within positive effect, IGI with neurog1 PMID:22923615; IMP PMID:22923615
- mfn2 (mitofusin 2): acts upstream of or within, IMP PMID:20951042
- ctnna2 (catenin alpha 2): involved in, ISS
- gap43 (growth associated protein 43): acts upstream of or within, TAS PMID:29061699
- hmgn1b (high mobility group nucleosome binding domain 1b): acts upstream of or within, IMP PMID:31549395
- zfyve26 (zinc finger, FYVE domain containing 26): acts upstream of or within, IGI with ZFIN:ZDB-MRPHLNO-121220-2, ZFIN:ZDB-MRPHLNO-121220-3 PMID:22801083; IMP PMID:22801083

Genes annotated directly: involved in, IBA (23):
- slitrk5b (SLIT and NTRK-like family, member 5b)
- isl1a (ISL LIM homeobox 1a)
- celsr1a (cadherin EGF LAG seven-pass G-type receptor 1a)
- celsr1b (cadherin EGF LAG seven-pass G-type receptor 1b)
- slitrk3b (SLIT and NTRK-like family, member 3b)
- aplp2 (amyloid beta precursor like protein 2)
- trim46a (tripartite motif containing 46a)
- dchs1a (dachsous cadherin-related 1a)
- plppr4a (phospholipid phosphatase related 4a)
- plppr4b (phospholipid phosphatase related 4b)
- slitrk6 (SLIT and NTRK-like family, member 6)
- slitrk4 (SLIT and NTRK-like family, member 4)
- aplp1 (amyloid beta precursor like protein 1)
- ntng1a (netrin g1a)
- map1sb (microtubule-associated protein 1Sb)
- isl2b (ISL LIM homeobox 2b)
- brsk2b (BR serine/threonine kinase 2b)
- trim46b (tripartite motif containing 46b)
- slitrk1 (SLIT and NTRK like family member 1)
- map1aa (microtubule-associated protein 1Aa)
- ryk (receptor like tyrosine kinase)
- slitrk2 (SLIT and NTRK-like family, member 2)
- ntng2a (netrin g2a)

Further genes annotated to more specific terms (195):
cdh2, ppp1r8a, cpsf1, myo10l1, efna2a, thsd7aa, lamb1b, sema3d, slbp, en1a, lamb2l, col6a3, robo3, ptprfa, pls3, sema3e, sema3b, top2b, sema3c, apc, tncb, plxna2, si:dkey-49n23.1, etv5b, grnb,
mst1rb, sema4e, cntn3a.1, vegfaa, katna1, arhgef25a, sfpq, efna5a, rest, sema5ba, col15a1b, efnb2a, lama3, capn1a, extl3, en2a, ntn5, kif5c, her4.5, plxnb2a.3, dzip1, lhx2b, ptch2, mapk3, myo10l3,
nkx2.2a, ephb2b, sema3ab, efnb3a, sema4ga, plxna4, sema4ab, bicd1a, ext2, si:ch211-113g11.6, fam53b, ccdc80l1, lamb2, robo1, sema7a, stat3, disp1, neo1b, sema4bb, ptprfb, tenm1, htr2ab, plxnb1b, kalrna, cyfip1,
e2f7, ngly1, alcamb, ephb1, ccl39.2, scn8aa, klc1a, plxnb3, gemin2, l1camb, tenm3, arhgef25b, cntn1a, cntn3a.2, anos1a, bsg, chrna1, efna4, efna3a, clstn1, kifbp, si:ch211-241e1.3, vasna, epha4l, fus,
e2f8, sema4f, dscamb, fgf19, foxc1a, gli1, col19a1, notch1b, fzd3a, sim1a, coro1a, draxina, kctd13, plxna3, atl1, ssbp3a, sema4d, ephb3a, plxnb2b, nrp1a, ppp4ca, smo, trarg1a, nsfa, draxinb,
si:ch211-129c21.1, plxnc1, nos1, sema3fb, cdk5r1b, ssna1, vaspb, mycbp2, tmem41b, sema4gb, emilin1a, cdh11, hdc, npr1b, sema3aa, notum2, sema5bb, sema5a, usp33, her4.2, dscaml1, arnt2, sema6d, unc5da, sdk1b,
kalrnb, sema4aa, evla, plxnb1a, lamc1, col4a6, lamc3, adcy1b, tenm4, si:ch211-158d24.2, trioa, tlcd3ba, neo1a, dcc, vangl2, myo9ab, npr1a, enah, efna5b, ubap1, si:dkeyp-92c9.2, unc5a, col4a5, lhx9, fezf2,
ccl33.3, robo4, rbpms2a, lamc2, tmem184ba, her4.3, tppp2, gdf6a, cntn3b, slit3, mmp25b, her4.4, shha, lhx1a, scrib, mst1ra, ahi1, lamb4, plxna1a, chst11

GO term: axonogenesis
De novo generation of a long process of a neuron, including the terminal branched region. Refers to the morphogenesis or creation of shape or form of the developing axon, which carries efferent (outgoing) action potentials from the cell body towards target cells.
Identifier: GO:0007409
Synonyms: axon morphogenesis; neuron long process generation
Parent terms: is a neuron projection morphogenesis; part of cell morphogenesis involved in neuron differentiation; part of axon development
Child terms with annotated genes: axon guidance (166); axon target recognition (3); central nervous system neuron axonogenesis (15); collateral sprouting (1); axon extension (30); peripheral nervous system neuron axonogenesis (12); axonogenesis involved in innervation (4); axon arborization (3)
